Gene list: mitochondrial respiratory chain complex II, succinate dehydrogenase complex (ubiquinone) (GO:0005749)
Species: Caenorhabditis elegans
Database: WormEnrichr library GO Cellular Component AutoRIF Predicted zscore
Set type: genes predicted for the term from their co-expression with genes already linked to it

Genes (200):
rskn-2, pdhb-1, alp-1, elo-1, eif-3.H, rhr-1, dlst-1, xdh-1, oatr-1, ucr-2.2, col-166, acds-10, ZK1321.4, F40A3.6, alh-1, M01F1.4, Y37E3.17, B0303.11, mlc-2, ifb-2, ctsa-3.1, dlat-1, acer-1, bca-2, pcp-3,
got-2.2, scav-1, cpt-2, tald-1, atp-2, asb-2, K05C4.2, mct-3, gst-26, gst-27, Y70G10A.3, ndus-8, gyg-1, C32F10.8, W04E12.7, timm-23, nduf-11, abce-1, ucr-1, ras-2, enol-1, F46H5.3, mua-6, cgr-1, gsnl-1,
alh-6, spl-1, dhcr-24, F54D5.7, zig-12, dhs-28, hpd-1, bca-1, sptl-1, alh-4, cpna-1, vha-6, bas-1, gst-36, idhg-2, alh-5, lev-11, gcst-1, ttr-18, ptr-13, adk-1, K09E2.3, asg-2, snf-3, aldo-1,
etfa-1, glt-1, C46G7.2, gta-1, cts-1, mlc-1, C23H3.2, pgm-2, unc-27, gdh-1, ipgm-1, tpi-1, idhb-1, F09B12.3, ZK1320.9, csq-1, ucr-2.1, pgk-1, ogdh-1, nep-17, atn-1, ldp-1, exc-15, tba-4, cox-15,
gba-1, anmt-2, mop-25.1, K02D10.1, slc-36.2, spig-11, T10F2.2, tnt-2, zmp-4, adt-2, sdha-1, immt-1, vha-16, act-5, nuo-4, T25B9.9, Y54F10AM.8, pmt-1, pcp-4, far-8, acaa-2, inx-16, dld-1, adsl-1, pcp-1,
Y69A2AR.18, alh-12, maph-1.1, bckd-1B, dnpp-1, tric-1B.1, let-754, strt-10, pes-9, acs-14, W10C8.5, dpyd-1, F36A2.3, acox-1.4, ads-1, haf-9, acs-5, got-1.2, eif-3.I, apy-1, prdx-3, C05D12.3, nuo-2, ges-1, cept-1,
men-1, nduf-9, C18B2.5, srlf-32, tkt-1, tyr-1, lec-1, mccc-1, eelo-2, ola-1, F58G6.7, nep-22, del-6, K11D9.3, haf-4, gsy-1, R07E3.1, smd-1, acs-11, F09E5.3, hpo-34, R31.2, AC3.5, Y47G6A.22, lec-4,
cri-3, acdh-9, kat-1, K02F3.2, lbp-6, ZK809.8, mrps-27, ech-5, nfs-1, ampd-1, gpi-1, cah-3, alh-3, haao-1, atp-1, daf-22, cpr-5, pfk-1.1, ncx-1, Y7A5A.1, gpd-3, cah-4, bcat-1, nuo-5, gpd-2
